# hyperactivity

Organism: Homo sapiens
Source: Harmonizome dataset HPO Gene-Disease Associations
Set type: phenotype
Association: gene-phenotype associations by mapping disease genes to disease phenotypes
Measurement: association by data aggregation

Genes (140):
- HDAC4 (histone deacetylase 4)
- VPS13A (vacuolar protein sorting 13 homolog A)
- NDP (norrin cystine knot growth factor NDP)
- GNAQ (G protein subunit alpha q)
- CORO1A (coronin 1A)
- MT-CO3 (mitochondrially encoded cytochrome c oxidase III)
- TSHR (thyroid stimulating hormone receptor)
- GLDC (glycine decarboxylase)
- MANBA (mannosidase beta)
- SLITRK1 (SLIT and NTRK like family member 1)
- NTRK1 (neurotrophic receptor tyrosine kinase 1)
- SATB2 (SATB homeobox 2)
- TRAPPC9 (trafficking protein particle complex subunit 9)
- IL1RAPL1 (interleukin 1 receptor accessory protein like 1)
- SRCAP (Snf2 related CREBBP activator protein)
- ELN (elastin)
- MT-ND1 (mitochondrially encoded NADH dehydrogenase 1)
- OCRL (OCRL inositol polyphosphate-5-phosphatase)
- MT-ND5 (mitochondrially encoded NADH dehydrogenase 5)
- SPR (sepiapterin reductase)
- MT-CO2 (mitochondrially encoded cytochrome c oxidase II)
- SH2B1 (SH2B adaptor protein 1)
- AMT (aminomethyltransferase)
- CUL4B (cullin 4B)
- SLC6A8 (solute carrier family 6 member 8)
- OPHN1 (oligophrenin 1)
- HERC2 (HECT and RLD domain containing E3 ubiquitin protein ligase 2)
- NIPBL (NIPBL cohesin loading factor)
- SMC1A (structural maintenance of chromosomes 1A)
- MT-TQ (mitochondrially encoded tRNA glutamine)
- ATR (ATR checkpoint kinase)
- RAD21 (RAD21 cohesin complex component)
- SIM1 (SIM bHLH transcription factor 1)
- PNKP (polynucleotide kinase 3'-phosphatase)
- FGD1 (FYVE, RhoGEF and PH domain containing 1)
- NEXMIF (neurite extension and migration factor)
- MID2 (midline 2)
- INPP5E (inositol polyphosphate-5-phosphatase E)
- MED12 (mediator complex subunit 12)
- BCR (BCR activator of RhoGEF and GTPase)
- GRIN2A (glutamate ionotropic receptor NMDA type subunit 2A)
- CCBE1 (collagen and calcium binding EGF domains 1)
- PDE4D (phosphodiesterase 4D)
- MT-TS2 (mitochondrially encoded tRNA serine 2 (AGU/C))
- COMT (catechol-O-methyltransferase)
- ASPM (assembly factor for spindle microtubules)
- UBE3A (ubiquitin protein ligase E3A)
- NSUN2 (NOP2/Sun RNA methyltransferase 2)
- RAI1 (retinoic acid induced 1)
- UPF3B (UPF3B regulator of nonsense mediated mRNA decay)
- ACY1 (aminoacylase 1)
- ABCD1 (ATP binding cassette subfamily D member 1)
- PRODH (proline dehydrogenase 1)
- MT-TW (mitochondrially encoded tRNA tryptophan)
- CHRNA7 (cholinergic receptor nicotinic alpha 7 subunit)
- GNS (glucosamine (N-acetyl)-6-sulfatase)
- TSC1 (TSC complex subunit 1)
- ADSL (adenylosuccinate lyase)
- ZDHHC9 (zDHHC palmitoyltransferase 9)
- STS (steroid sulfatase)
- WDR62 (WD repeat domain 62)
- MT-TS1 (mitochondrially encoded tRNA serine 1 (UCN))
- CRKL (CRK like proto-oncogene, adaptor protein)
- GNE (glucosamine (UDP-N-acetyl)-2-epimerase/N-acetylmannosamine kinase)
- TBX1 (T-box transcription factor 1)
- THRB (thyroid hormone receptor beta)
- MSH6 (mutS homolog 6)
- DYM (dymeclin)
- UQCC2 (ubiquinol-cytochrome c reductase complex assembly factor 2)
- ANK3 (ankyrin 3)
- NBN (nibrin)
- ARG1 (arginase 1)
- GP1BB (glycoprotein Ib platelet subunit beta)
- SNRPN (small nuclear ribonucleoprotein polypeptide N)
- AFF2 (ALF transcription elongation factor 2)
- BAZ1B (bromodomain adjacent to zinc finger domain 1B)
- CLIP2 (CAP-Gly domain containing linker protein 2)
- GCSH (glycine cleavage system protein H)
- MT-ND4 (mitochondrially encoded NADH dehydrogenase 4)
- GTF2I (general transcription factor IIi)
- MECP2 (methyl-CpG binding protein 2)
- CDKL5 (cyclin dependent kinase like 5)
- GTF2IRD1 (GTF2I repeat domain containing 1)
- NSDHL (NAD(P) dependent 3-beta-hydroxysteroid dehydrogenase NSDHL)
- CHD7 (chromodomain helicase DNA binding protein 7)
- LIMK1 (LIM domain kinase 1)
- RAB39B (RAB39B, member RAS oncogene family)
- RFC2 (replication factor C subunit 2)
- AASS (aminoadipate-semialdehyde synthase)
- SGSH (N-sulfoglucosamine sulfohydrolase)
- TBL2 (transducin beta like 2)
- GATA4 (GATA binding protein 4)
- TTI2 (TELO2 interacting protein 2)
- UFD1 (ubiquitin recognition factor in ER associated degradation 1)
- ARVCF (ARVCF delta catenin family member)
- DHCR7 (7-dehydrocholesterol reductase)
- HGSNAT (heparan-alpha-glucosaminide N-acetyltransferase)
- PLA2G6 (phospholipase A2 group VI)
- SEMA3E (semaphorin 3E)
- CNTNAP2 (contactin associated protein 2)
- IGF1 (insulin like growth factor 1)
- ADNP (activity dependent neuroprotector homeobox)
- MT-ND6 (mitochondrially encoded NADH dehydrogenase 6)
- PAK3 (p21 (RAC1) activated kinase 3)
- PTCH1 (patched 1)
- PCNT (pericentrin)
- FLII (FLII actin remodeling protein)
- PMS2 (PMS1 homolog 2, mismatch repair system component)
- PANK2 (pantothenate kinase 2)
- FOXP1 (forkhead box P1)
- SPRED1 (sprouty related EVH1 domain containing 1)
- MT-CO1 (mitochondrially encoded cytochrome c oxidase I)
- MAPK1 (mitogen-activated protein kinase 1)
- PAH (phenylalanine hydroxylase)
- SHOC2 (SHOC2 leucine rich repeat scaffold protein)
- BSCL2 (BSCL2 lipid droplet biogenesis associated, seipin)
- MT-TL1 (mitochondrially encoded tRNA leucine 1 (UUA/G))
- PRKCG (protein kinase C gamma)
- HSPG2 (heparan sulfate proteoglycan 2)
- CC2D1A (coiled-coil and C2 domain containing 1A)
- MT-TH (mitochondrially encoded tRNA histidine)
- ATRX (ATRX chromatin remodeler)
- FMR1 (fragile X messenger ribonucleoprotein 1)
- PIEZO2 (piezo type mechanosensitive ion channel component 2)
- LIG4 (DNA ligase 4)
- TMCO1 (transmembrane and coiled-coil domains 1)
- LHCGR (luteinizing hormone/choriogonadotropin receptor)
- NAGLU (N-acetyl-alpha-glucosaminidase)
- NDN (necdin, MAGE family member)
- HIRA (histone cell cycle regulator)
- IKBKG (inhibitor of nuclear factor kappa B kinase regulatory subunit gamma)
- SMC3 (structural maintenance of chromosomes 3)
- HDAC8 (histone deacetylase 8)
- MSH2 (mutS homolog 2)
- MT-TF (mitochondrially encoded tRNA phenylalanine)
- MLH1 (mutL homolog 1)
- TSC2 (TSC complex subunit 2)
- DPYD (dihydropyrimidine dehydrogenase)
- CREBBP (CREB binding lysine acetyltransferase)
- ALDH5A1 (aldehyde dehydrogenase 5 family member A1)

Link: http://compbio.charite.de/hpoweb/showterm?id=HP:0000752
